Development Disorder
Homo sapiens, Enrichr library GeDiPNet 2023

Set type: genes associated with a disease
Resource: http://gedipnet.bicnirrh.res.in/

Genes (195):
ACTG1P22, ADTRP, ANK3, ARFGAP1, AS3MT, ATAT1, ATP2B2, BEND4, BORCS7-ASMT, BTN2A1, BTN2A2, BTN3A1, BTN3A2, C2, C2-AS1, CACNA1C, CACNA1I, CACNB2, CADPS, CAMKMT, CARMIL1, CBL, CHD4, CHRNA3, CHRNA4,
CHRNA5, CLCN3, CMAHP, CNNM2, CNOT1, CNTN4, COA8, CSMD1, CUEDC2, CYP21A2, CYP2D7, DDR1, DGKI, DOCK8, DPYD, DRD2, DRD4, EGR2, EHMT2, EP300-AS1, ETF1, F2, FEZ1, FGFR1, FHIT,
FOXP1, FURIN, GABBR1, GALNT1, GALNT10, GGNBP1, GIGYF2, GRAMD1B, GRM3, GRM3-AS1, GUSBP2, H2AC10P, H2BC15, HCN1, HCP5, HFE, HLA-A, HLA-B, HLA-DMA, HLA-DMB, HLA-DQA1, HLA-DQA2, HLA-DQB1, HLA-DRB1, HLA-DRB2,
HLA-DRB3, HLA-DRB5, HLA-DRB6, HLA-DRB9, HSPE1-MOB4, IMMP2L, INHCAP, ITIH3, KANSL1, KCNQ2, KCNT1, KDM3B, KIF1A, KIZ, KLC1, KMT2E, LINC00240, LINC00243, LINC00907, LINC01470, LINC02057, LINC02058, LINC02551, LINC02571, LINC02797,
LINC02829, LRP2, MACROD2, MAD1L1, MAIP1, MAPK3, MAPT, MDK, MECP2, MEF2C-AS1, MIR137HG, MMP16, MOB4, MPHOSPH9, MRTFA, MRTFB, MSH5, MSH5-SAPCD1, MSL3, MTCO3P1, MUC22, MUCL3, NANS, NEGR1, NGEF,
NOTCH4, NRGN, NT5C2, NTRK2, OLFM4, OR12D3, OR5V1, PALS2, PAUPAR, PBX2, PCDH9, PHB1, PKP4, PMP22, PNKP, POLR1H, POM121L2, PPP1R13B, PRKG1, PRRC2A, PSMB9, PSORS1C1, PTEN, RERE, RERE-AS1,
RFT1, RGS6, SCAND3, SERPINA2, SETD1A, SFTA2, SHANK3, SLC2A1, SLC33A1, SLC4A4, SLC6A8, SMIM15-AS1, SNAP91, SORCS3, SRPK2, SRR, STAG1, STAMBP, STT3A, SYNE1, SYNGAP1, TBCD, TCF20, TCF4, TENM4,
TMEM219, TMX2, TNXB, TRIM10, TRIM26, TRIM31, TSBP1, TSBP1-AS1, TSNARE1, TWF2, VRK2, WDFY4, ZFPM2, ZKSCAN3, ZNF568, ZNF615, ZNF823, ZSCAN16-AS1, ZSCAN9, ZSWIM6
